# B cell affinity maturation

Organism: Canis lupus familiaris
Source: Gene Ontology annotations
Aspect: biological process
Evidence codes: IEA electronic annotation

The process in which B cells produce antibodies with increased antigen affinity. This is accomplished by somatic hypermutation and selection for B cells which produce higher affinity antibodies to antigen.

Genes annotated directly (1):
- TRAF3IP2 (TRAF3 interacting protein 2): involved in, IEA

Identifier: GO:0002344
Synonyms: B lymphocyte affinity maturation; B-cell affinity maturation; B-lymphocyte affinity maturation
Parent terms: is a peripheral B cell selection; part of immunoglobulin production involved in immunoglobulin-mediated immune response
